L-alanine biosynthetic process
Macaca mulatta, Gene Ontology annotations

The chemical reactions and pathways resulting in the formation of L-alanine, the L-enantiomer of 2-aminopropanoic acid, i.e. (2S)-2-aminopropanoic acid.

Identifier: GO:0042852
Synonyms: L-alanine anabolism; L-alanine biosynthesis; L-alanine formation; L-alanine synthesis
Parent terms: is a alanine biosynthetic process; is a pyruvate family amino acid biosynthetic process
Aspect: biological process
Evidence codes: IEA electronic annotation

Genes annotated directly (1):
- GPT2 (glutamic--pyruvic transaminase 2): involved in, IEA
